Regulator (lncRNA or gene): SPP1 (secreted phosphoprotein 1)
Species: Homo sapiens
Database: LncTarD

Positively regulated targets (1):
- HOTAIR (HOX transcript antisense RNA): Hepatocellular carcinoma, cell invasion(+);cell metastasis(+); PMID 24999034
